Phenotype: patent tricuspid valve
Species: Mus musculus
Database: Mouse Genome Informatics, Mammalian Phenotype annotations of single-gene genotypes
Description: the tricuspid valve remains open during the cardiac cycle
Identifier: MP:0010628
Synonyms: open right atrioventricular valve; open right AV valve; open tricuspid valve; patent right atrioventricular valve; patent right AV valve
Parent terms: is a abnormal tricuspid valve morphology

Genes whose perturbation gives this phenotype (1):
- Pax3 (paired box 3): Pax3<tm1(FOXO1A)Gcg>/Pax3<+> PMID:12242297
